Organism: Xenopus tropicalis
Source: Gene Ontology annotations
Aspect: biological process
Evidence codes: IBA biological aspect of ancestor; IEA electronic annotation

Genes annotated directly (4):
- nlrx1 (NLR family member X1): involved in, IBA
- dhx58 (DEXH-box helicase 58): involved in, IBA
- gpatch3 (G-patch domain containing 3): acts upstream of or within, IEA
- sec14l5 (SEC14-like lipid binding 5): involved in, IBA

GO term: negative regulation of RIG-I signaling pathway
Any process that stops, prevents, or reduces the frequency, rate or extent of the RIG-I signaling pathway.
Identifier: GO:0039536
Synonyms: negative regulation of DDX58 signaling pathway; negative regulation of retinoic acid inducible gene I signaling pathway; negative regulation of RIG-I signalling pathway
Parent terms: is a negative regulation of cytoplasmic pattern recognition receptor signaling pathway; is a regulation of RIG-I signaling pathway
Regulates: negatively regulates RIG-I signaling pathway
